G74728JK
Homo sapiens, Enrichr library GlyGen Glycosylated Proteins 2022

Set type: proteins carrying a glycan
Resource: https://www.glygen.org/

Genes (13):
- PTPRC (protein tyrosine phosphatase receptor type C)
- ADAMTS13 (ADAM metallopeptidase with thrombospondin type 1 motif 13)
- ENPEP (glutamyl aminopeptidase)
- LPA (lipoprotein(a))
- SERPINA3 (serpin family A member 3)
- HP (haptoglobin)
- LAMC1 (laminin subunit gamma 1)
- DBH (dopamine beta-hydroxylase)
- SEZ6L2 (seizure related 6 homolog like 2)
- LAMA4 (laminin subunit alpha 4)
- ADGRL4 (adhesion G protein-coupled receptor L4)
- MEGF8 (multiple EGF like domains 8)
- PLXNB2 (plexin B2)
